Transcription factor: TET3 (tet methylcytosine dioxygenase 3)
Species: Homo sapiens
Database: ChEA3 tissue library, lymphatic
Content: genes co-expressed with the factor in samples of this tissue

Co-expressed genes (300):
YLPM1, TULP4, NCBP3, LCOR, ZNF891, GTF2IP12, CDK12, STK4, GPATCH2L, RP11-10O17.1, ZNF611, LINC01347, FOXN3, AKAP13, RIC1, AGO2, KAT6B, TAC4, TAF1, ZC3H6, BCLAF3, ZNF154, MYOM3, INO80D, LIMD1,
ZNF43, RP11-515E23.1, SPDYE5, SPECC1L-ADORA2A, TMF1, HLA-L, HEATR4, SUZ12P1, ZNF525, FAM168A, ZNF383, JRK, DYRK2, SMG1, RP11-1277A3.2, EIF2AK3, ZNF701, ZNF675, ZNF571, ZC3H12B, RCAN3, ZNF19, ZNF345, SPDYE6, TRIM17,
WHAMMP3, RP3-449O17.1, RBM12B, RP1-283E3.4, DUOX1, RP11-646I6.3, KIAA2012, HMBOX1, KIF27, CSNK1G1, DET1, GANC, RP11-252A24.2, GTF2IP7, ERCC4, RP11-146B14.1, ARK2N, SLC9A7, RP11-274B21.13, BACH2, DNAJB13, RP11-384K6.6, GAN, ZNF417, RP11-345P4.6,
PLEKHM3, RP5-1063M23.3, EIF4ENIF1, ZNF28, NUP214, RP11-291L22.9, CREB1, ZNF788P, STPG4, EP300, NUMA1, ZNF519, ZNF765, IFT38, PDP2, TAB3, TIMM23B, BICD1, ZRANB1, PARGP1, ACOT11, SPDYE1, RALGPS1, FDPSP7, ZNF529,
TET1, SLC16A10, TTBK2, ZNF785, SLCO5A1, FBXW8, STARD5, ZNF839, SLC71A3P, LRIG2, LRRC8B, LASP1NB, RP11-1023L17.1, MLLT11, ZNF718, LINC00680, IGFL4, FBXO24, RP11-15H20.8, DCP1A, ZNF550, FOXK2, KRAS, ERCC6L2, GUSBP2,
LRRC37B, CTD-2311M21.2, CCDC200, PDPK1, ZNF813, CEP164P1, R3HDM2, SPDYE15, POLR1HASP, NBPF1, LRCH3, MNT, XKR4, ANOS2P, BMS1P1, RPL18P10, ZNF605, RP11-106M3.2, RP11-58E21.1, MCPH1, MARCHF8, USP3, AP000304.12, FAM47E, IQANK1,
PPFIA1, FER1L5, PARG, RP11-574K11.31, KCNJ13, PPP2R2D, PDXDC2P, PUS7L, RP11-69A21.2, BMS1P2, NFATC3, PIGL, DLEU1, LRRC37A17P, TPTE2P2, DNASE1, RP11-100G15.12, RP11-274B21.2, BPI, RRN3P3, EPC1, SRP54-AS1, SCN3A, GCC2, MCM9,
SHISA6, RP11-248C1.3, RP11-128B16.5, IPO5P1, FUT4, CCL27, ZNF385C, RP5-1065J22.4, RP11-986G18.3, MRPS31P5, CASP8AP2, CHFR, RP1-274L7.4, HCG22, ZC3H10, ACSM3, FGF11, TPTEP1, KMT2A, SPDYE2B, FAM3D, ATXN7L3B, ZFAT, HAUS5, GALNT7,
RP11-206L10.8, TEX21P, RP11-192I24.1, CERS6, BCORP1, NKAPP1, ZNF626, MLYCD, SCLY, ABTB3, CACNB4, TBC1D14, ANTXRL, SPDYE18, CECR7, RP11-124L9.2, PDPR, TRGV2, CICP16, CROCCP2, TMEM139, AC092835.2, ERICH6, DEFB109B, CTD-3105H18.18,
KPNA6, FAM238A, UBE2Q2P11, RP11-508N22.9, CROCCP3, ZNF512, RIOX1, LRRC37BP1, SCAND2P, ATP10B, RP13-726E6.2, DCUN1D2, ZNF37A, ZNF470, BANP, ZNF337, RP4-533D7.3, ZNF710, PTP4A1P6, RP3-465N24.5, LMLN, AC007875.2, MRPS6P2, AC131097.4, IDSP1,
LIAT1, WEE2, USP6NL, CCDC150P1, OR7E126P, AC007228.8, ZNF761, TRIM56, CCDC179, BMS1P7, ADAM6, ZNF518A, BMS1P4, STAM, PRIM2, TTN, ZNF969P, KRTAP5-11, SMCR8, RP11-645C24.4, ZFP90, RP11-885B4.2, KCNE5, UBE2Q2P2, CCDC148,
CD99P1, BAHD1, PGAM2, ENPP7P4, OVOL1, STXBP5, RNASE11, RPL7P42, PRPF18, USP49, SMG1P6, KNOP1, NFAT5, AC130709.1, CTD-2313N18.7, RFX4, RP11-141C7.5, CCDC33, RP3-370M22.8, PFN1P8, PDPK2P, USF3, THUMPD3, PFN1P4, CTD-2547E10.6
